Kinase: LYN (LYN proto-oncogene, Src family tyrosine kinase)
Species: Homo sapiens
Database: KEA3, STRING library
Content: functional partners from STRING

Associated proteins (1884):
RAF1 CFL1 CLEC1B CDC42 WDR64 STK32B HIF1A ENTPD1 PTPRN GAPT TRPC4 PLCL1 HSPB2 RGS9 NCKAP1L DNMT3A AIF1 LAT2 CD36 MAPK8IP1 CASP9 PTPRC RGS12 RHBDL3 RALGDS
UBE2J1 ITGA9 BAD MAFB ANKRD6 GAB3 ENO3 ITPR1 ERAS XKR6 GRIP2 MTOR TGM3 CHKB CDK1 TRADD FCER1G LDLR HSP90AA1 C1D RAB7B CR1 DECR1 MPIG6B ITPKB
CORO1A PI4KA NTF3 PTPN4 CDC37 PTPRM RND1 TOM1L1 TLR2 RNPEPL1 FOXM1 CSF2RB RHEB ITGA7 MPL CYTH4 RAB39A NGEF ERAP1 PRKACA S1PR4 FLT1 TLR7 RAP1B RASL11B
NHERF1 PLA2G4A DUSP8 FURIN IL18 MYNN CD200R1 LILRB1 RALB FRAT2 ACTB NFKB2 CAMP RASL11A TNF TNK1 GDF6 POU2AF1 ATXN2 LMO2 CCL21 CCL5 LAIR1 GRB2 SH2D1B
ARF5 CXCR4 INHBC RASGRP4 LRCH3 COASY MAP2K5 FBN2 RPS6KB2 PDP1 SH2B3 CNKSR1 VAMP3 RERGL SPN TNFSF11 THEMIS2 ITSN2 SEMA4D VCAM1 DCLRE1C PELI1 TSSK4 TNFRSF13C SELE
CASKIN2 FAS CRKL MAP3K6 CRK ARL11 PLCD1 GATA5 AIM2 VEGFA CCR3 CCKBR RAB4A STAT6 CAMK2D SIGLEC10 CTTN CCND3 ANXA7 ZIC5 ITIH4 ARHGAP27 SNX33 ELMO1 FASLG
YWHAZ RAB39B RGS4 THPO PAX5 PSD4 CD200 STK38 ITGA10 NOD2 CASP7 GALT ARL1 AKAP13 HDC JAK1 AURKC PPM1G PPEF2 SH2D1A MMP9 BMP10 WIPF1 OSM SIL1
NF1 JAK3 DUSP6 REM1 NODAL AGPS CLASP1 GPN2 OCRL NAAA ENO2 PTPRZ1 DIRAS1 GP6 TNFRSF1A DND1 IRF7 CRLF2 CARD9 PARG CD38 FGF5 XPO1 GRIN2A P2RY12
TNS2 CSF3R FDFT1 TYROBP RAC2 BMP2 RAP2C APP YARS1 UAP1L1 ALDH1A1 CDK3 DAPP1 RAD51B TPTE2 PAK5 RAPGEF4 MPDZ FCGR2A HGS ATM TSSK1B CXCL1 CAT PIDD1
FPR2 RARA CCP110 ARHGAP9 KIF3C GSTM3 SH3YL1 HPGDS PREX1 PPP2CB IFNG WHRN RASL10B TNFRSF1B TLN1 AURKB CPPED1 SOD2 PLAT IKZF3 NCAM1 NOX1 PTPN23 CDKN3 XBP1
IGHV4-38-2 TYK2 PPBP PRDM10 H1-0 PPM1B CDK16 TSC2 RGS17 FKBP1A PLEKHA1 MYO7A YWHAH UBE2D4 ARL14 FLOT2 PSMB9 CDH17 PIK3CD GAK CLIC4 ERAP2 S100B SRGN RABGEF1
DLG3 WEE1 PSKH1 HSPA1A XCR1 NME8 PARD3 AKAP17A MAPK3 NHERF2 BPTF ARL5B IRS1 HNF4A TRIM28 ILK TP53 ALOX5 RAB5B TRIB2 TRAF6 KLRG1 ARF1 CORO1C RHOV
PTPRQ ATF3 RAC1 CSF2 IGSF6 LIG4 PTEN DIABLO NSF VAV3 CDKN2C ARL16 MDM2 GP9 KHDRBS1 CREBBP RAB42 FGF2 NFE2 TRIP10 IL6R C3AR1 HSP90B1 ARHGEF16 DAB2
CXCR1 DMD ARHGEF7 MYO7B RBPJ FKBP8 CD40 LIMA1 NFAM1 FNBP1 LEPR BMP8A FOXO1 PACSIN3 TXK UBE2D1 GYS2 PAPLN EMILIN1 IL12RB1 UBE2B CD37 CD48 BCAR1 CYLD
RHOA PARD6A HSPB3 EPHA5 KIFC3 GSN PPM1F FKBP15 CSF2RA PSMC6 EFNA4 EVPL RAB2A OGA SLC2A9 TAB1 EFNA1 CXCR2 TWIST1 INF2 SYNJ1 MYLK CYTH2 ZFYVE19 YWHAQ
PARP1 ICAM3 RPL10 AKAP1 PPP2R1A FADD MYL2 KITLG S1PR1 GPR183 FKBP1C RABL2A STAT1 CYP17A1 PTPN3 HSD3B1 CALM1 CASP5 STOM ARL13B NFKBIA HCK CALB1 FOXO3 NTN1
STK38L PTPN18 MAP3K5 SLC25A16 XK NFKBIB GDF1 CD69 SLAMF7 SNX18 CPLANE2 MEF2B RGS19 CLEC4C MAPK6 SPEG CD83 RHO CTSA CCDC117 ENO4 PRKACB CD79A TCL1A ATF5
RND3 PTPN21 AXL BTK USP32 ORAI1 PHB2 INPP5E FLNA KDR GDF11 ADAMTS4 PDGFRB PPIA CBL OCLN SH3KBP1 NCF1 PRKCQ CD9 PSKH2 ADRB2 CD300A PIM1 RAD51
APAF1 FKBP5 PTPN6 AMH CHEK2 TLR1 TNFSF10 NTF4 DUSP5 CD19 TPR UBE2L3 LILRB3 ITGB2 SLC67A1 TFRC ACSL3 NOX3 PHLPP2 CLIC3 WWTR1 GET3 GRK2 NR0B2 ANXA11
CANX STK4 CAMK1 HSPA5 FGFR1 AZI2 GRIN1 GDF9 LIME1 RHOBTB3 CCR2 PLEKHA2 TRIM21 FKBP3 SOS2 RASGRF1 A1BG-AS1 HBEGF RALA CD40LG GNAI2 FOXA2 FOLR3 PTS UBE2T
EFNA3 LRIT3 IDO1 MIB1 EPHB2 LCK CYCS GRID2IP MELK NEK7 GRIP1 SYK MED6 ARL2 TRRAP MEF2C IL16 SRD5A1 CDKL2 RPTOR CUL3 NIM1K RGS11 SSH2 TANK
HLA-DRB1 PIM2 CD3G PTPRH SLC25A40 PLCD4 CD52 PLCG2 ARRB2 GATA2 PTPRN2 ATP7A MAPK7 DAB1 ARL4D FOSB TNFAIP3 RASGRP3 LEP SOS1 ACP5 CAV2 GH1 ITGA11 ARPC1A
RAP2A SH3BP2 PPP2R5E GAST PTPN12 MYCN RAD51D ALG1 PREB MAP2K2 RNPEP HDAC3 CDK6 FPR1 IL2RA PDGFRA KIT LPAR3 PDE1A CDK2 DVL3 MMP3 RUNX3 RASL12 TRIM23
CEP97 GZMB STK10 SLC7A7 ABI2 CCND1 APOE ODR4 PXN PRKX BANK1 MSN TICAM1 EIF4B CD63 PPTC7 CDH5 TICAM2 AXIN2 GDF3 SYNJ2 TPBG MS4A2 ARHGAP35 ITGB1
ITGA8 SFN RAB14 PTGS2 LIG3 SETBP1 CD68 SRC MAP3K3 NUAK1 SERPINA4 KDM6B DDX41 BMP4 IRS4 GCM2 RBL2 PTPN9 PAX7 VLDLR GP5 LRGUK MPP3 PTPN5 TXN
TRIB3 PIK3R6 NOTCH1 KAT2A UBE2N PF4 RGS8 HVCN1 SH2B2 LCORL PGR RMDN3 LILRB2 UBE2D3 RHOJ UBASH3A ESYT1 CHEK1 PDLIM7 SMAD3 EEA1 LPAR2 IL4R CD3E PPP1R8
LRRC1 ADAM17 BCL6 PAK2 EBP RAB5A SGK1 BLK CNTN2 H2AX FCER1A PPP2R1B CDK18 FCAR SOCS4 LILRA1 IL7R MAPK10 BIRC6 PASK ALDH5A1 CD93 MYH9 LY9 CHCHD7
BLNK PTPRF AURKA LPXN ZNF473 SMG1 INPP5B CD8A CAV1 TSSK6 ERBB3 ACTA1 ATRX ABI1 CATSPER1 ZAP70 GOPC MAP2K6 SEPTIN2 THY1 P4HB NFATC2 HOXB5 TK1 ALDH7A1
PIK3AP1 PPM1L ARL10 MATK MAPK1 CTSG SOCS1 NRAS FOXP1 FLT3 SULT2B1 CD44 CYBA SPHK1 GAB1 GSK3B SPPL2A FHDC1 ARL3 UBE2U CD8B OS9 BTRC ST6GAL1 FAM174C
CD33 SHC3 IL10RA JUP CERS1 XRCC3 FER DOK1 PARPBP SHC2 KLC2 CCR7 SIGLEC11 ANPEP ANXA2 MCF2 FOLR1 ARF4 NLRC5 RUNX2 MCM3AP UBE2E2 KBTBD11 PKM CASP4
REL UTRN LRRK2 PEAK1 EFNB2 VASP AIFM1 IRAK4 TRPV6 RAP2B UHRF2 H3-7 RELA PPP3CB UAP1 RAG1 DUOX1 IL15 CR2 BCL2A1 DDX17 GRAP2 FKBP2 TRAP1 MAPK15
CORO2A PIM3 PRKACG TGFB1I1 PDCD1 MEIS1 CLEC4A RHOT2 KIF3B GSTM2 IL5 DOK5 PTPRU PILRB EVI2B CCL4 RASD1 PTPRK RGS18 LINGO1 TCIRG1 RPS20 RACK1 ADGRE5 IRS2
SASH3 ATXN2L CCNA2 ITGB6 TAF7 XIAP PLD2 SKAP1 KIF14 RHOH AGRN EZR HAVCR2 RNF11 EP300 SLC4A1 VCL ETNK1 SNCA MAPK8 MAP4K1 NRROS FCRL6 ADGRE2 CLIC5
NEDD4 IGHV3-15 AXIN1 GHR CYBB DUSP3 PRKAA2 PIK3R2 PIK3C3 CD180 TRAF2 HDAC2 MYO1B MDS2 HOXA9 PPP2R5B CLTC GPC1 EFNA5 LRIT1 CXCL13 DERL3 DICER1 RASGRP1 SH3PXD2B
CARD11 PP2D1 FCRL1 JUN CD14 PDGFB ADAM15 ITGA3 LONRF2 VAV2 ALB SHH MUC1 KLHL2 AKT2 PIK3CA CD244 ACTR2 GDF15 MAFF ILKAP SOCS6 STAT2 PPP1R12C RGS6
IL2RB UBE2C PAFAH1B1 CNOT12 CSNK2B CALM3 REN GDF10 CASP1 DLG5 EFNA2 CABYR C5AR1 PPP4C MS4A1 MYC PLAG1 PRKDC GDF5 UGP2 PTPRO EPO IGLL1 PTPA LEFTY2
KCNMA1 RPL10L PDE4A HSPA8 PARD3B UBE2E3 PECAM1 LRRIQ3 SDR16C5 LVRN DVL1 SH3BP5 AICDA RHOG PIK3R5 RICTOR RGS1 DPM1 SHC1 MAP2K7 MYD88 SNX9 MCM7 DMC1 NEK6
UBE2D2 RFTN1 ADD3 EFNB3 CDK10 ICAM2 FRMPD2 CLIC6 SELP INS-IGF2 SHANK2 PATJ HRAS CTLA4 RAC3 CD47 DERL1 EFS CD34 DUSP12 CDKN2D ARL9 GAS7 DAAM2 PLCD3
SFRP1 SPRED1 SAMD5 ANXA1 LSS RGS7 UBE2L6 VAMP5 MCL1 DOCK2 RHOT1 CD2 TIRAP BCL2L11 TNK2 SHISA5 ERCC5 ETNK2 RAPGEF1 TRAT1 INS IRF8 MAP2K1 S1PR2 NUMBL
ATN1 PDZD7 SPIB ETS1 LAT THBS1 IL7 ARRDC5 KIF4A GATA3 CSF1R GH2 RRAS2 CYTH1 RGS14 CEACAM1 ARL17A COTL1 RHOC SHB CCR5 PPM1K KLRD1 GCSAM GATA1
CALM2 FMNL1 SHC4 GP1BA PLCB3 IL21R PRKCD PPP1R15A ULK3 TSPAN32 RGS21 DIRAS3 FIP1L1 PTP4A3 FN1 NEDD9 TRAF3 YWHAB TCF3 CLASP2 CCL19 MRPL16 PLCB4 ATR DAAM1
UBE2A AGK FES IFITM1 IL11 ARL4C SERPINA1 PPA1 IKZF1 IL2 RASGRP2 ITGAL HACE1 AHR MAP3K8 SLA PPP1CC MME ITGB3 CXCL16 ITCH UBE2S RASD2 SP1 PRAM1
RAB25 ARL4A WDFY4 TSPOAP1 DNAJC6 DOCK8 NLRP3 ARHGEF1 DSTN IFI30 MTG1 MET STX11 FGFR2 FKBP1B MILR1 FRAT1 PTPN22 PTPN7 IGF1 IRF5 PLCE1 ABCG2 RIGI ALG1L1P
TJP1 INPP5J NEK2 EPHA7 UNC119 CDK15 BIN2 PPM1N NUP98 ARHGEF4 PRKAR1B TBKBP1 S100A9 CHST15 RAB4B DUSP2 CSNK2A2 RND2 SELPLG RRAD CLEC2B FLNB CLNK IGHV3-43D MAP3K2
MAP2K4 NPM1 CLEC6A EIF4EBP1 PSTPIP1 HLA-DMB IL1R1 UNC93B1 YWHAG HGF WAS B2M CD79B CAMK1G SLC15A3 LHX1 CXCL2 BRCA2 FOS NHERF4 CD82 PDIK1L HUNK KIFC1 UBE2R2
FBN1 ERBB4 IL13 CD22 TPTE STAT5A LAPTM5 INHA ARL8B TIAM1 MAPK12 STK24 PLEK TNFRSF13B SMAD2 DOK6 BDNF ADD1 ITSN1 FLOT1 CD24 FGR CXCR3 KRTAP1-3 ITGA2B
AKT1 PIK3C2G EGF CENPV FKBP7 CARF TRPV4 WWP1 SIGLEC6 ICAM1 F2R TAB2 LCP1 GAPDH TTN TRAF1 SQLE KLRK1 TLR5 MAPK11 PLD1 PPP5C HSPBP1 TEN1-CDK3 CHKA
DYRK1A RAG2 CD274 TREM1 RGL1 RGS10 CLEC4E CDKL1 EPS8 HCST CDH2 PACS1 PRNP VPS35 LGALS9 ETV6 MARCKS IL10 PATE1 CRIPTO FOLR2 SIAE PPP3R1 CDC25A ALK
CBLC PTK2B CNTN1 EPHA4 ITPKA SMAD4 IL3 EPS15 PIK3C2B PPM1E PSMC5 RAB7A CD247 CTSB HLA-DQA1 LCP2 BUB1B-PAK6 PLAU MAP3K1 UBE2W BLM MYSM1 FCRL4 TP53RK FRS3
HLA-DMA BCL3 CD4 ARL15 CD276 PRKCG PRDX2 CTSS E2F3 PRKAA1 PLSCR1 HLA-DRA ARL17B SAMSN1 PTPRR FLRT3 VWF TCL1B INPPL1 DOHH TGFB3 CYTH3 ABL1 STIM1 PIGA
LEFTY1 CDK4 MAPK13 HERPUD1 TSPAN4 ROBO1 GRAPL EVL IGHV3-11 CLK3 CD81 ABI3 DLG1 PARD6B RAB12 PTPN20 CDKN1B VPS13A RAB11B RHOU RSU1 BMP7 ALG11 MYL10 C3
TNIP1 DERA ADORA1 E2F6 TAGAP EYS NFAT5 VIL1 APC PTPN14 JAK2 CCL7 MAL IL1RN FCRL5 CYTIP IL6 CD74 HSP90AB1 CSF1 DBNL CD5 GMFG TLR6 TNFSF13B
LRG1 ADCY8 STAT5B CFLAR NCK2 CD86 FKBP14 EIF4E CAMK2A PTPRJ SLC11A1 ARF3 CCNH SDC1 ALG1L2 GUK1 STK11 TLR10 CTNNB1 SLC35B2 CLEC12A MAPK9 MMP1 SPNS3 PDE4D
FKBP10 RHEBL1 ITGA1 UCK1 DIRAS2 PLCH1 CDC34 PTPRA C1S PMCH TAMALIN MEFV MAPKAPK2 GEM ATAD2B SOD3 ITPR2 HDAC1 MYL6B RPS6KB1 SAG PAK1 SLC11A2 CAV3 PPEF1
UBE2G1 BATF NUMB ARHGEF26 NFKBIE MAG HAX1 INHBE MAPK14 LIMS1 HSPB1 AFDN RELB MAPK4 VTN INHBB SIGLEC7 CLIC2 MDK NCF4 DOLPP1 PHKG1 ITGB4 PRF1 PPP3CC
STK40 RAB11A ARL5A DOK7 TBP CREB1 TLR9 PHRF1 GSTA4 RIT2 PLAUR FOXP3 NFATC1 CDKN2A MYBL1 INPP5K CYP11A1 EPRS1 KIF16B FLRT1 KIF5C GRIN2B SLC39A10 PIK3CB PDZD11
ERBIN SLAMF1 CCL3 STK17B LNX1 ZFYVE1 LRP8 IL17RA NPEPPS FGFR3 RAD51C FKBP9 RELN WRN UBE2K SMPD2 FPR3 LGALS3 SPP1 A1BG KIF3A BIRC3 PAK4 PPP1CB CD53
KLF1 PTPRT PLCG1 PIK3R1 MBP EPHA2 LAMP1 LRRC7 BAZ2A PI4KB TGOLN2 CD72 SCIMP IRF3 APPL1 SIGLEC15 KLHL3 IGLL5 PSEN1 ITGA2 DERL2 SKP2 ARL6 RRAS TP63
CD59 IL1B CTNND1 SIGLEC1 YES1 P2RY1 NCK1 CAMK1D RGS20 PPP2R5A TREM2 PTAFR PLCH2 NKX6-1 CALR PTPRE SEMA4F TNFSF4 BMP5 SNAI3 RGS3 EBF1 CD28 CXCL10 INHBA
ZNF622 UBE2Z PLCL2 VAMP8 STAT4 CXCR5 SPON1 GDF2 ERBB2 RHOB GPLD1 CAMK2G IKBKG SNAP23 PDZK1 PTPRB EPOR KDM6A ITPR3 MAGI3 RABL2B TADA2A INPP5D FRS2 PPP1CA
RAB2B ALG2 RIT1 ADAM10 CLIC1 SDCBP IRF6 VAV1 WDFY2 GNAI1 PTPRG PIKFYVE KRAS STK26 TLR3 RHOBTB1 HNRNPK TRAF5 SCUBE1 FYN MSTN GRAP ANKRD42 HCCS USH1C
AFAP1 H2BC21 MMP2 CEBPB DOK4 PSTPIP2 UBE2O ITGB7 TXNIP IFIT3 GRB7 GAB2 CCRL2 PPP2R5D FCGR3A SYNJ2BP RAD54L CXCL12 EPHB1 LY86 CSF3 ARF6 UBE2E1 CASK KIAA1614
STK3 RASL10A FCGR3B IL4 PXK EDN1 ITPKC PTPRD ARL8A SASH1 YWHAE PDPK1 P2RX4 GRIA1 ARL5C ARHGAP25 CLEC5A PLCZ1 TSSK3 KHDRBS2 MYB FKBP6 CD80 SEC61B CD55
NLRC4 SLC2A4 VAMP2 PDP2 DAPK2 MAPKAPK5 SPHK2 IBTK DOK3 RESP18 SELL MEN1 NFKB1 MALT1 MAP3K15 RASAL1 TNFRSF8 HSPA4 ALOX5AP VAPA NFATC3 IRF4 RHOD LNX2 PTPN2
CBLB EFNB1 TRIB1 RPS6 ATG5 SIGLEC9 TG TSKU NEDD4L SIGLEC8 WT1 REM2 LAX1 EPHA3 ADCY7 CDK5 SKAP2 MRAS CASP3 CXCL8 ANXA5 CX3CR1 C1QC PPP2CA ITGA4
PPM1A FMN1 RHOQ PAG1 GAB4 PLCB2 STK17A SMOC1 ITGAM ATP2B4 ENPP3 WASL PPP6C FMN2 UBE2I SOCS3 LY96 CASP10 IRF1 NFYB MYLK4 CFL2 CLIP4 IL5RA CD300C
PLCB1 NPHS1 TADA2B DNM2 S100A8 ANXA6 TOX ERLEC1 GDF7 ITGB8 ARRB1 PPP2R5C MPO LPAR1 RAP1A IGDCC3 ITGB5 IL3RA PTPN13 MAPKAPK3 TNFRSF11A SPI1 FKBP4 IL17A UCK2
SCRIB CCL2 LASP1 PTK2 THBD CD209 PARK7 PPP5D1P PRKCB IFITM2 BIRC2 MIB2 PRDM1 CCND2 BCL2L1 PKLR DOK2 NCF2 NELL2 IRAK1 PENK PTPN1 P2RX1 CDKL4 ENPEP
RGS16 HSPG2 BMP1 FYB1 GYS1 ESR1 PRKCA GSK3A MUC5AC PARD6G SGK3 CFAP210 DUSP22 SVIL CCNE1 SP110 TLR8 IL33 APC2 BMP15 ITGA5 DHCR7 CDK17 HELZ2 STAP1
SIGLEC5 NGF IGF2 EGFR VAMP1 FCGR2B RARB FOXO4 FAM167A GBA1 PPM1D CD27 DVL2 ITGA6 RDX SH3PXD2A CXCL9 FCER2 PPP3CA CDKN1C FKBP11 TAF7L FCRLA DUSP1 SKP1
NPNT PTPN11 TRAF4 TPT1 NMT1 TRIAP1 ADAP2 PIK3C2A RPS6KA1 PNCK BMP6 NDFIP2 IKBKB TEC SNAI2 IFNGR1 EPB41 BMP3 AKT3 EGFLAM PI3 FCN1 STAT3 PAK3 TLR4
ITGAD LHX5 VPREB1 EPS8L1 ARHGDIB SOCS2 NFKBIZ FCGR1A AR NOS3 SH2D4A CMA1 SACM1L DLG2 WDTC1 EPHA1 GRIA3 ITGB1BP1 PHB1 CCR1 CEACAM3 CSK POTEF ITK ARMC3
GNAI3 TRAF7 GRB10 BCL10 GRIA2 GFI1 RGS13 OSTF1 ZNF618 SMAD5 NKX6-2 KIF11 ANKRD17 PTPRS DNAJC27 CDH1 TGFB2 ANKRD54 HLA-DQB1 CDKN1A PACS2 LRRC4B SLC2A1 MYO1F EPHA6
WASF2 LRRC17 ACTG1 CUL5 MCMDC2 BRCA1 CLEC7A PDZD2 FCRL3 MAP2K3 DLG4 CD1D LYZ ELN CASP6 ABCB1 FERMT3 EGR1 ITGAX SLC37A2 TJP2 UBASH3B C1QB GP1BB TSLP
TYMP DOCK1 APBB1IP ILRUN IFIH1 BMP8B RGS5 TRHDE CISH SPRED2 IHH TNS1 ENO1 TSSK2 ITGAE UBB SGK2 TGFB1 CASP8 PIK3R3 CIITA RHOBTB2 RERG RHOF RGS2
CEP43 PIK3CG BCR SHANK1 ITGAV ANKHD1 HCLS1 RASA1 MNDA
